Kinase: CDK7 (cyclin dependent kinase 7)
Species: Homo sapiens
Database: KEA3, PhosD.All library
Content: substrates predicted by PhosD

Predicted substrates (1160):
CBX7, DAPK3, FBXW7, HPCA, PDLIM1, SOX10, PIK3CB, PPP2R5D, RORC, TNK2, MAX, CDK7, KAT8, NUP153, TBL2, ECT2, NKX2-1, SMAD3, ARHGEF7, RAD23A, TP73, ARIH2, KDM2A, NCK2, NEDD9,
CPSF7, TP53RK, WDR1, STRN3, NCOR1, RBM48, REL, FNBP1, CSNK2A2, HTT, PRKCH, RALYL, PRRX2, SRSF1, PRKCQ, CDK13, FLNA, TRIM33, CBX4, HIPK3, WDR77, MUL1, REPS2, CDK3, DBF4,
PTPRB, SASH3, WDR36, CORO1C, CDK9, NUAK2, AKT1, HNRNPH2, ZDHHC17, RBBP5, MYLK2, RBM28, RET, G3BP2, HACE1, CSNK1G2, MAPK6, ASAP2, ACVRL1, RFFL, CRKL, IRF2BP1, SNX18, HOXC8, PSMD2,
H1-1, H1-5, XRCC1, CDKN2C, PCGF2, ESRRA, GPRASP1, ZYX, SAFB2, PTPN6, PKNOX1, LIG3, CTNND1, SEC13, MIDEAS, CBX1, HDAC11, NR2C2, CDKN2B, KIT, TRAF6, KPNA2, NR1I2, CHL1, AP1B1,
SEH1L, ING2, RBM8A, NCOA3, HCFC1, SRSF2, WDR82, PHF8, CHTF18, MYO1E, MYOG, ILK, HNRNPF, HIF1A, THRB, ATR, CUL7, PAX6, MLXIPL, H1-0, KIFAP3, TRIM32, PPP1R13L, ELAVL1, CBLB,
IGF1R, CBX6, CRK, XIAP, RING1, MNDA, NCBP1, NR1H3, TRAF4, PPP2R3A, UBASH3B, WNK1, FGFR1, ASNS, G3BP1, ZMIZ1, CD8A, CDC6, ORC4, ALYREF, IRF7, CUL4A, QARS1, WDR5, RABGEF1,
SGK1, PTBP1, THRA, ACTN1, JAK3, CIB1, MAP3K1, MKI67, MLKL, STAT6, CDK20, CAMK2D, TAP1, CHERP, PRMT2, SH2B2, PER3, USP28, VDR, SNAPC4, JAK1, CAB39, UHRF2, KPNA3, SREBF1,
CXXC1, POU3F3, HUWE1, PHF1, FHL1, TFDP1, HNRNPAB, SOX12, TONSL, NTRK1, PTK2B, FCGR1A, CTTN, PARP12, ZRANB1, RBPMS, E2F6, TEK, TOPBP1, MCPH1, EED, HOXA9, PRP4K, NIPBL, CTDP1,
PPP2R5E, ALX4, SORBS1, XRN2, GATA4, NEUROG1, HDAC8, CDKL2, CAMK1, CDC5L, SNRPA, PAFAH1B1, LCOR, RBFOX2, MAPK10, CBX3, SRC, PAXIP1, PSMD1, AHRR, MCM6, VAV2, BZW1, SCYL2, UNC119,
OTUD7A, EIF2AK2, USP39, TRPV1, LIMD1, ANKRD28, TCF12, MAPK7, LCK, SMARCD2, HSFY1, PDCD6, TSC2, CHUK, ANKZF1, ING4, PTPN11, ATP5F1B, BBX, NCOR2, MKRN3, SHC1, RBM39, COP1, MAPK1,
PRPF19, SOX4, LIMS1, USF1, CAMK4, TTK, DDB2, SSB, APLF, MYBL2, LIG1, SNRNP70, BMI1, NEK6, PRKACA, LEMD3, BCAR1, SRGAP3, FBXW11, RNF34, ARNT, GRB2, HDAC9, ATAD2, S100A1,
NR2F1, CD2AP, KDM5A, CDKN2D, TFE3, CAMK1D, PSG9, PARP1, HLA-DQA1, COPA, STUB1, TNFAIP3, CFTR, BAIAP2L1, ARHGEF17, LIMCH1, STRN, LIN28A, PPARGC1A, ITK, VRK1, TNRC6A, ESRP2, TNS4, RBBP7,
SRSF6, PIK3R3, PLK1, PSPC1, MCM7, EDC4, STAG2, GFI1, NR0B1, AHR, SF3B3, RBPMS2, PKMYT1, PDS5A, EIF4G3, PIAS4, CHD8, KDM5D, RUVBL2, U2SURP, HMG20A, EWSR1, GABPA, PSMC3, FHL2,
CDC7, USP45, BCL3, MAPK3, NF1, SOX8, UBAP2L, EP400, TRIM28, RBM10, IGF2BP3, E2F1, EIF3K, RBM23, TLE2, SYK, CRY2, MKNK2, SAFB, MNT, TFDP2, H1-3, TRMT2A, SPEN, TGFBR1,
NR4A1, POT1, JAK2, ORC1, STAT3, ARID1B, HOXA1, RNF139, PRKCZ, ZCCHC8, NCCRP1, ARRB2, MYCL, RNF31, HNF4A, RYBP, EPHA2, ITSN1, PRAM1, FUS, MSL2, MSI2, PHF20, MYC, XPO5,
POU2F1, HNRNPH1, DIDO1, HNRNPD, BSG, XPO1, GRWD1, STK11, SRPK1, COPB1, VPS13D, TLE1, PPP2R5C, SCAF4, FOXG1, RSF1, RCHY1, PNKP, OBSL1, ZCCHC12, ASAP1, HRNR, IFT25, PIK3R2, TGM2,
CBL, TEX10, HHEX, TTN, TAF2, PTPRJ, RPS11, EPHA4, RMND5B, TRIM21, LEF1, NR1H2, WDHD1, RIPK2, TBP, PSMC5, NBN, HERC2, EEF2K, PSMD11, TRAF2, ANKRD2, MRPS17, WDR48, RYK,
RNF20, SMARCC2, LARS1, USP20, WIPI1, NLK, DYNC1I1, CSNK2A1, SLA, IRF1, EZH2, STK4, CDK5, UBE4B, DBNL, ADAR, SYVN1, NPAS2, AP2B1, CDK4, CUL2, CTNND2, RFC4, PAK2, MNAT1,
EPHA8, CHD3, BUB1, TRIP13, FN1, CSK, TRIP6, IKBKB, RARA, HOXC9, WDR33, IRX4, COPS4, GRAP2, HIRA, SMAD7, APEX1, SH3BP2, DLX1, RNF146, RALY, EPAS1, MPP3, KMT2A, EPOR,
CBLL1, POU5F1, RBCK1, RNF128, MYBBP1A, RFC1, NCK1, NABP2, FYN, RPS6KB1, MYL12A, CUL3, NUAK1, SF1, CAMK2A, HOXB13, MTOR, MAPKAPK2, TTF1, RUNX2, ZEB2, SMAD4, EPHB1, PA2G4, LRSAM1,
MYL12B, UNC45A, OTUB1, USP33, PTK2, DDB1, PTPRO, PASK, POU3F2, EIF1AX, EIF3A, ATAD3A, ZNF521, STK16, LMO7, HNRNPCL1, NSD1, PHF10, KMT2D, CAMK2G, INSR, CLTCL1, E2F7, FOXO4, CAND1,
JADE1, NCAPG, RNF144A, PER1, FYB1, TGFBR2, NPRL3, NSFL1C, USP32, TRIP12, GTF3C2, MAST4, GSK3B, PAPSS2, HNRNPL, RBM27, CDK11B, MXD4, SUV39H1, VAV3, ING1, NR1H4, RFC3, MLX, RAVER1,
HLTF, PRKDC, ABCF1, HMGXB3, ATF7IP, PPP2R1B, SNRNP40, RELB, SRPK2, RBBP6, VHL, NKD2, BIRC6, SART3, MST1R, TERF2IP, TGFB1I1, SLA2, RUVBL1, KAT5, TAOK2, TRIM46, RSPH14, CDKN2A, SH3PXD2A,
ESR1, TSSK3, MLXIP, CSF1R, H1-2, ABI1, CUL5, DCAF7, SH3GL3, PRKCD, RPA4, NKX2-5, AP2A1, NOTCH1, FGFR2, RFWD3, RASGRP1, WDR18, TAF5L, PRKG1, FOXO1, SRSF3, HNRNPA3, SMARCD1, GPS1,
OTX2, CDC20, VAV1, RPA2, OSTF1, NKRF, CHEK1, TIAL1, AXL, ZCCHC10, RPTOR, NKX3-2, ETS2, PPP1R10, CAPN1, HNRNPA2B1, COPS2, HMGB1, PLCG1, RPH3AL, SPIB, DCUN1D1, POU2F2, TFAP4, YAF2,
IGF2BP1, PROX1, OTUD5, HNRNPM, CDK19, PRRX1, AIRE, MKRN1, NEBL, PSG2, HDAC5, PRKAA1, SMAD2, UBASH3A, RADIL, WRAP73, PXN, TRIM8, DGKI, SRBD1, CUL1, NR3C1, FER, SNRNP200, EIF5,
BAZ1B, RBMX, CHD9, KAT6A, PLS3, SREBF2, TNRC6B, RCOR1, TAF5, ARID2, PRKCB, EIF4B, LTK, DTX3L, BIRC2, HBP1, HPCAL1, RPS24, UBQLN1, POLR2G, PRKCA, BLNK, AZGP1, EHMT1, IRF3,
RPA1, PUF60, MALT1, ERBB2, KMT2C, TRIM27, RXRA, NCOA2, FANCL, APTX, SMAD1, DYNC1H1, NONO, HNRNPA1, MCM2, PSMD6, KRIT1, ZNF638, KPNA1, MTA1, ARRB1, MTPN, CLOCK, HECTD3, HCLS1,
PREB, PTPRK, EIF4G2, BMPR1A, NOMO1, MDC1, DAPK1, UBTF, PIK3R1, MDM4, NR0B2, TJP1, SMARCE1, RPS23, RUNX1, CSNK1D, NUB1, PDGFRA, HIPK2, ZAP70, RBM3, CELF1, ETS1, PHKG2, SMARCA5,
MTA3, TERF1, HNRNPR, IARS1, RBM26, RRP12, ARHGDIA, FLG, STK38, AMPH, LASP1, HOXA3, TGIF1, ARID4A, TEP1, CTNNB1, KDM1A, BTK, NMI, AJUBA, TP53, DCAF1, UNKL, TOE1, IKBKE,
ESR2, HOXA2, CTTNBP2, LATS2, MGA, ABL1, RPS6KA1, CHD7, NOTCH3, LYN, DAZAP1, SH3GL2, SH3KBP1, AKAP13, PKP3, MAPKAPK5, CLTC, HDAC4, ITSN2, PPP2R1A, NFKB1, HNRNPLL, PABPC1, RAD18, PPP2R2C,
FBXO6, CNOT6, IPO7, YBX3, S100A4, SPTAN1, UBXN7, LATS1, CDK1, PPP2R2A, DHX15, AURKB, LMO4, KPNA4, RBM17, TRIM39, ALK, RUNX3, ABCF3, SORBS3, MET, GEMIN5, ATM, VARS1, HIF3A,
PPP1R12A, PAK1, ANK2, NR4A2, SUPT6H, S100A8, COPS3, INPPL1, CSNK1A1, SMAD6, SMARCAD1, EIF3E, CNTN2, RBM25, MARCHF1, SMG1, TOPORS, PGR, PPARG, SMAD5, SSRP1, GNB1, DGKZ, MYL9, PSMC6,
CUX1, EDF1, TAF15, ADNP, PBX1, MTA2, RIPOR2, PEX10, MAP3K11, IL7R, SSBP1, ACVR1B, GNB5, STAT5A, RFX1, PPP3R1, MYL6, RANBP2, RBM14, NR2F6, MTHFSD, TARDBP, HNRNPC, MCRS1, TNNC1,
TRIM59, UBXN1, CCAR1, STK24, UBE2K, NR2C1, NUP43, TOP3A, WDR3, CAPNS1, THOC6, PDLIM7, ING5, PTPRG, BMAL1, RAI14, PAX3, ZEB1, RNF14, RBM7, RACK1, AIF1, GATA1, TWIST1, BIRC3,
NTPCR, SOX9, EIPR1, IRF9, SHOX2, CKAP5, U2AF2, ASB2, CD33, HNRNPDL, MEOX1, HDAC2, SOX2, MAPK8, PIAS3, FLT1, SOX5, STAP2, PPP2R2D, TBX6, RPL23A, CSNK1E, BUB3, PAN2, MAPK11,
HES6, GPATCH8, HNRNPA0, CHEK2, SGK3, TJP2, SPI1, MAPK15, NCAPD2, SDF4, SORBS2, USP16, ARID4B, YBX1, BTRC, IL3RA, CRY1, MYF6, PRKCI, VRK2, ZNF423, RELA, GNB2, TXNIP, YARS1,
RFC5, LCP2, RFC2, MYL6B, PBK, MAPK13, HOXC4, NUP37, CBX5, BMX, RBM4, RCN2, HGS, WEE1, MXD1, TRIM55, NCOA1, TWIST2, IRF8, CDK15, BARD1, TEC, TLX2, TP53BP1, LIN28B,
RAE1, NUP155, PLK3, SF3B2, SNIP1, POU4F2, FLT3, TRERF1, EIF3B, PPP2R3B, SRSF7, PUM1, GTF2E1, FLG2, TAB2, ISL1, MYLK, MYCN, ACTN4, PPP2R5A, TYK2, MCM4, KPNB1, ERBB4, PBRM1,
PPP2R5B, AKT2, KDR, NFKBIA, ELAVL2, CBX8, MYO1F, YES1, SPTA1, SRSF5, CDK8, ID4, S100A6, AP2A2, CDX2, S100B, RNF7, HDAC7, RBFOX1, ANKRD12, TAF1C, STK25, S100A7, RPS6KA3, AURKA,
EPHA3, CUL9, PCGF6, MMS19, CHAF1B, STAT5B, SMARCC1, CSE1L, RBM15, SF3B1, INPP5D, PSMD10, RAD51, HDAC6, FOXO3, EIF5A2, FYCO1, TBL1XR1, EIF5A, HMGB2, FGD1, PPP2R2B, RLIM, ACVR1, RIF1,
SMARCD3, ANKRD40, TP63, STAT2, MATR3, APC, MCM5, DAXX, FLNB, FOXH1, NR2F2, PER2, DVL2, GATA2, HDAC1, MYOD1, RNF11, LPP, DVL1, SOCS1, LRIG1, ACTN2, S100A2, CLK2, IFI16,
VCP, PAK6, MAPK14, EIF3I, NOTCH4, TNRC6C, MPZ, EIF4G1, AR, CUL4B, CLK3, DNAH2, SF3B6, HOXA5, WAPL, USP9X, EIF2S1, MED16, SQSTM1, VCAM1, HOXA13, TRIM24, EIF3C, LIMA1, RBX1,
GNB4, NOTCH2, COPB2, NFKB2, MSX1, SYMPK, HCK, ARID1A, RPA3, NR2E3, PSMD3, RNF2, LRRK2, ABL2, CEBPZ, FHL3, PIK3CA, EGFR, TP53BP2, MAP3K3, CDK6, CD19, EHMT2, ZHX1, NUP214,
RXRB, RNF39, KMT2E, CILK1, MAPK9, STK35, RBM38, ARHGEF6, HDAC3, RFX4, DPF2, BLK, SMAD9, NOC2L, FGR, PRKD1, SFPQ, MEX3B, RPS28, NSD2, RXRG, CDK2, PDGFRB, PABPC4, POLL,
SYNCRIP, INVS, S100A11, PHYHIP, KDM4B, CNOT9, ZMYND11, EIF2AK4, EPRS1, NUCLEOLIN, FBXW4, KDM5B, TES, KIF1A, HIPK1, JUP, GCN1, SHANK2, CSNK1A1L, E2F2, FLNC, TRIM25, WTIP, HNRNPA1L2, NR4A3,
GTF2E2, CHD4, RPL8, RBBP4, TRRAP, STAT1, BRCA1, DMTF1, ANKRD27, PML
